GULP1 (Homo sapiens): relations recorded in curated interaction databases

GULP1 interacts with AHCY (IntAct) [PMID 28877994]; ANGPTL3 (IntAct/BioGRID) [PMID 28514442, 33961781]; ANKRD36B (BioGRID) [PMID 33961781]; ANLN (BioGRID) [PMID 33961781]; AP2M1 (IntAct/BioGRID) [PMID 26186194, 28514442, 33961781]; ATG9A (BioGRID) [PMID 34369648]; C10orf88 (BioGRID) [PMID 33961781]; CCDC102B (IntAct/BioGRID) [PMID 28514442]; CDC5L (IntAct/BioGRID) [PMID 20467437]; CNTF (BioGRID) [PMID 33961781]; CREB3L2 (IntAct/BioGRID) [PMID 21988832]; CTTN (IntAct) [PMID 28877994]; DNAJC6 (BioGRID) [PMID 33961781]; DVL2 (BioGRID) [PMID 36398662]; EPS8 (BioGRID) [PMID 21988832]; EZH2 (BioGRID) [PMID 36517590]; FBXW7 (BioGRID) [PMID 36159747]; FTL (BioGRID) [PMID 33961781]; GIPC1 (IntAct/BioGRID) [PMID 29467281]; GKN1 (BioGRID) [PMID 33961781]; GNG5 (BioGRID) [PMID 33961781]; HNRNPL (BioGRID) [PMID 28611215]; ISG15 (BioGRID) [PMID 33024031]; ITGB3 (IntAct) [PMID 12606711]; ITGB7 (IntAct) [PMID 12606711].
GULP1 interacts with KCNK3 (IntAct) [PMID 36012204]; KEAP1 (BioGRID) [PMID 32817372]; LRP1 (BioGRID/HPRD) [PMID 11729193]; MEGF10 (BioGRID) [PMID 17643423]; MLLT6 (IntAct/BioGRID) [PMID 28514442, 33961781]; MYO6 (IntAct/BioGRID) [PMID 29467281]; NAPA (IntAct) [PMID 28877994]; NAPG (IntAct) [PMID 28877994]; PHGDH (IntAct) [PMID 28877994]; PICK1 (BioGRID) [PMID 33961781]; PLEKHA7 (IntAct) [PMID 28877994]; POLG2 (BioGRID) [PMID 33961781]; PSD4 (BioGRID) [PMID 33961781]; RLN1 (BioGRID) [PMID 33961781]; RPN1 (IntAct) [PMID 28877994]; RPRD1B (IntAct) [PMID 28877994]; RPSA (IntAct) [PMID 28877994]; RRBP1 (IntAct) [PMID 28877994]; RSPRY1 (IntAct) [PMID 28877994]; SAFB (IntAct) [PMID 28877994]; SDC4 (IntAct) [PMID 28877994]; SEC13 (IntAct) [PMID 28877994]; SEC23A (IntAct) [PMID 28877994]; SEC23B (IntAct) [PMID 28877994]; SEC24C (IntAct) [PMID 28877994].
GULP1 interacts with SEH1L (IntAct) [PMID 28877994]; SEMA7A (IntAct) [PMID 28877994]; SEPHS1 (IntAct) [PMID 28877994]; SEPTIN2 (IntAct) [PMID 28877994]; SEPTIN7 (IntAct) [PMID 28877994]; SERBP1 (BioGRID) [PMID 33961781]; SERP2 (BioGRID) [PMID 33961781]; SERPINH1 (IntAct) [PMID 28877994]; SET (IntAct) [PMID 28877994]; SETD1A (IntAct) [PMID 28877994]; SF1 (IntAct) [PMID 28877994]; SFPQ (IntAct) [PMID 28877994]; SGF29 (IntAct) [PMID 28877994]; SGTA (IntAct) [PMID 28877994]; SH3GL1 (IntAct) [PMID 28877994]; SH3KBP1 (IntAct) [PMID 28877994]; SHKBP1 (IntAct) [PMID 28877994]; SIPA1L3 (IntAct) [PMID 28877994]; SLBP (IntAct) [PMID 28877994]; SMC2 (IntAct/BioGRID) [PMID 21988832]; SMN1 (IntAct) [PMID 28877994]; SMN2 (IntAct) [PMID 28877994]; SMTN (IntAct) [PMID 28877994]; SNRNP70 (IntAct) [PMID 28877994]; SNW1 (IntAct/BioGRID) [PMID 20467437, 28877994].
GULP1 interacts with SNX9 (IntAct) [PMID 28877994]; SORBS1 (IntAct) [PMID 28877994]; SORBS2 (IntAct) [PMID 28877994]; SPINT1 (IntAct) [PMID 28877994]; SPTAN1 (IntAct) [PMID 28877994]; SPTBN1 (IntAct) [PMID 28877994]; SQSTM1 (IntAct) [PMID 28877994]; SRC (IntAct) [PMID 28877994]; SRRM2 (IntAct) [PMID 28877994]; SRRT (IntAct) [PMID 28877994]; SSR1 (IntAct) [PMID 28877994]; STOML2 (IntAct) [PMID 28877994]; STON2 (IntAct) [PMID 28877994]; SYNGAP1 (BioGRID) [PMID 33961781]; SYNGR4 (BioGRID) [PMID 33961781].